# intermediate stratum of m2AL

Organism: Mus musculus
Source: Enrichr library Allen Brain Atlas
Set type: genes expressed above or below the brain average in a brain structure
Resource: http://www.brain-map.org/

Up-regulated or higher (301):
Abca1, Abcc1, Abcc6, Abhd15, Abraxas1, Acsbg1, Adam20, Adamtsl3, Adgrg6, Ahnak, Aldh1a2, Amn, Ankrd44, Ap1m2, Apoc4, Apoh, Arsi, Asgr2, Atp8b3, Atpsckmt, B3galt5, Bend6, Bfsp1, Bmp2, Bnc2,
Btnl9, C10ORF82, C11ORF86, C11ORF94, C12ORF29, C12ORF56, C15ORF48, C16ORF70, C16ORF93, C19ORF38, C19ORF40, C1ORF185, C3ar1, C4ORF36, C8g, Cad, Catsperg2, Cbfb, Cbln2, Cbln3, Ccdc125, Ccdc126, Ccdc17, Cd3d, Cd84,
Cdca5, Cecr2, Cfap184, Cfh, Cip2a, Cited1, Clec11a, Cnot6, Col18a1, Col1a1, Col4a6, Commd1, Comtd1, Creb3l1, Crls1, Crygb, Csf2ra, Ctdspl, Cxcr5, Cyth4, Dhx35, Dlg5, Dpys, Drd5, Dtl,
Duox1, Edn2, Ednra, Efcab9, Ephb1, Exd1, Fam120c, Fam3b, Fcgrt, Fermt1, Fhdc1, Fntb, Fzd1, Gata4, Gbp2, Gbx2, Gimap6, Gin1, Gipc2, Gkap1, Gkn2, Gldn, Gpr15, Gpr183, Gramd2a,
Grpel2, Gxylt1, Hapln4, Haus6, Hes6, Hjurp, Hk3, Hsf4, Hspb3, Hus1, Idi1, Ifna4, Il1f10, Il23a, Il24, Il2ra, Il33, Ildr1, Ints3, Iqcf5, Irx4, Itpr3, Kcnab3, Kcnj1, Kctd19,
KIAA0391, KIAA1751, KIF4A, Klhdc7a, Kremen2, Krt16, L3mbtl4, Nrl, LOC100505767, Lrrc3c, Lrrc61, Lsm2, Ly6g6d, Lyg1, Lypd6b, Mad2l1bp, Mageb5, Magee2, Map3k15, Mapkapk3, Mecom, Med1, Megf11, Mfng, Mgat4c,
Mgp, Mill2, Mmp10, Mmp20, Mmp27, Mpl, Mrc2, Mtnr1b, Myl9, Myo1f, Nek2, Nek3, Nemp1, Neurod4, Nhej1, Nid1, Nid2, Ninl, Nkain3, Nphs1, Npr1, Nr2e1, Nr2e3, Nt5c2, Nup35,
Nup42, Nxt2, Or13d1, Or4b1, Or51d1, Or8i2, Osbpl1a, Otud6a, Parp10, Pax5, Pcca, PCDHGB3, Pdcd2l, Pdcl2, Pdss2, Peds1, Pf4, Pfkfb1, Pfn4, Phtf1, Pign, Plag1, Plch1, Plcxd3, Plin5,
Plxdc1, Plxna1, Pnck, Pnkd, Pnma3, Pou4f2, Ppil4, Pramel13, Prdx4, Prkag3, Prr16, Pth2r, Ptpru, Rbm39, REG1B, Rfesd, Rgs9bp, Rhbdl2, Rhoh, Ripor3, Rnase11, Rnase12, Rnf111, Rpe65, Rpp25,
Rras, Rtkn2, Rwdd4a, Sars2, Scrt1, Sema3f, Sema6a, Sema7a, Senp8, Spic, Serpinh1, Setx, Sh3bp2, Shbg, Shroom4, Slain2, Slc16a3, Slc25a45, Slc26a11, Slc45a4, Slc47a1, Slc6a12, Slc6a20b, SLFN12L, Smpdl3b,
Sox14, Spag6, Spint1, Spint4, Stk24, Stk33, Sun3, Sycp1, TAS2R4, Tcf7l1, Tcf7l2, Terf2ip, Tifa, Tll1, Tlr3, Tmem129, Tmprss11d, Trpv6, Tsen15, Ttn, Txndc8, Ube2l6, Ucp1, Unc13c, Unc45b,
Upk2, Upp1, Vamp1, Vamp4, Vgll1, Vps4b, Vsig10l, Washc4, Wbp2nl, Wnt3a, Wnt5b, Wrn, Wt1, Xaf1, Yars2, Zdhhc12, Zfhx4, Zfp2, Zfp580, Zfp638, Zfp711, Zic3, ZNF226, ZNF469, ZNF627,
ZNF778

Down-regulated or lower (300):
Igsf1 Cnot8 P2rx2 Bpifb1 Thnsl2 Fabp3 Phf2 Mrm2 OR1S1 Morn3 Rfc1 C19ORF47 Trhde Cryba4 Slc25a35 Cyp1a1 Pkn2 Atp11b Klhl15 Nubpl Txndc11 LGALS9B Vps4a Stom Sec16a
Slc5a8 Paics Asb15 Tgm5 Cmpk1 Trappc5 Rest Ifit1 Srebf1 Fcf1 Mcm4 Tbck Adam11 Cd300lg Lypd3 C14ORF180 Pdia2 Arpc1a C10ORF62 Gtf3c5 Mr1 Crim1 C2ORF50 Arl15 Sltm
Dmbt1 Ly6g5b Dlgap5 Mxd3 Zdhhc22 Cacng4 Ccnj Epcam Pts Gimap8 LOC102288414 C17ORF80 Ly6g6c Vasn Ebf1 Wnt16 Akr1b10 Acmsd Ybx1 Zdhhc5 Cacnb1 REG1A Zhx1 Cnot6l Tarm1
Ilkap Fhl5 Uggt2 Zfp608 Alpk3 Xrra1 Vps26a C9ORF131 Nr2f1 Sh3rf3 Lrrc8a Mier2 Lmo7 Actn4 ZNF616 Cyp17a1 Stxbp2 ZNF180 Hsf2 Mtx2 Bsx Bicc1 Sdk2 Ccdc117 Acsl4
Dgkg Slc5a9 Exoc7 Fxyd1 C19ORF43 Cnot1 Col6a6 Dph3 Shmt1 Agpat2 ISY1-RAB43 Abhd12b Tfr2 P2ry1 Filip1 Tsen34 Hspa13 C11ORF70 Ppm1m Spata24 Btk Nuf2 Tmem209 Lrrc8d Chek1
Adam19 Il6ra Mrps23 Ucp2 Slpi Tmem237 Vma22 Maco1 Lemd3 Tssk4 Axin2 Fhad1 Ndst1 Hrh1 Nucb2 Trpm1 Tmlhe Esr2 Ttl Entrep1 Rapsn Srbd1 Fbxl6 Col2a1 Ufsp1
Elof1 Hsd17b10 Cxcr1 Ctxn2 Pgap1 Rmnd5b Barx2 Gemin5 Prdx6 Adamts18 Ghrl Lrrc55 Fosl1 Lclat1 Dpyd Sat2 Ebpl Phf21b Egr4 Bcorl1 Lrch2 Arpc5 Pmepa1 Slc35b3 Zfp474
Mrps31 Taf6 Abhd5 Ramp2 Sft2d2 Otor Surf4 Gli1 Tgfbr2 Scn10a Kcnmb4 Fabp5 Bysl Erap1 Nfe2 Eif4ebp3 Peli1 Atp1b4 Lgals12 Gabpb2 Brd3 Adamts6 Arl4a Cnga4 Kmt5c
Ddah2 Ccdc134 Arf6 Mthfr Ppp1r2 Yap1 Nagk C19ORF57 Armc10 Sgip1 Obscn Lin9 C17ORF50 Tmem247 Als2 Bag4 Eps8l1 Smtnl2 Gfral Wdr86 Galc Pyroxd2 Pnpla2 Ptgs2 Wdr27
Brip1 Alkbh8 Eif2s1 LOC100130301 Grhl1 C5ORF30 Rnf121 Riox2 Gas2l1 B3galnt1 Zfp879 Xkr9 Ppil1 Hacd4 Tead4 Spcs2 C22ORF23 Osgin1 Sspo Cish Psmd8 Larp1 Clpx TTC30A Nin
Ndufa7 Sec24d Galnt7 Krt84 Glce Slfnl1 Ttc12 Fancg Zxdc H2ac15 Rpl18a Zfp865 Akr1b1 Fjx1 Fank1 Morn4 Ythdc1 Utp25 RSPH3 Krt17 C20ORF173 Ak4 Zfp3 Fam53a Mageb1
Fbxl19 Arhgef16 Dnaja4 Taf12 Azin1 Poc1a C2ORF88 Xirp2 Erp29 Prr14 Cyb5r4 Eid2b Slc75a1 Strc Matn2 Gja8 Taar5 Jpt1 Haus1 Retreg1 Gabrg3 Slc10a1 Mov10l1 Socs3 Selenon
